Set: CBC802 ()
Species: Homo sapiens
Database: Harmonizome dataset NURSA Protein Complexes
Set type: protein complex
Association: protein-protein complex associations by identification of protein in complex recovered using IP-MS
Measurement: protein complex by immuno-precipitation followed by mass spectrometry

Genes (212):
POLR1C, ACTG1, RACGAP1, GTF2IRD1, POLR1F, RANBP2, HSPA2, RAN, SIN3A, IQGAP1, CAPRIN1, SMCHD1, HSPA6, EIF4G1, POLR1E, HCFC1, TTK, SACK1H, SMARCA5, EXD1, KIF5A, TOP2A, DHX57, KIF23, DHX15,
EFTUD2, PARP1, GTF3C5, BHLHE41, DDX46, FOXK2, INTS2, RFC5, FBL, VIRMA, DDX39A, RBM25, HSP90AA1, PCBP3, RPA2, GAPDH, DCD, ARAF, HGS, DDB1, RBBP5, HEATR1, NOP56, KIF5B, RUVBL1,
KIF15, WIZ, TCOF1, DDIT4, PDS5A, DDX21, HSPA5, WRNIP1, RFC2, ZNF568, ARHGEF2, DYRK1B, BRMS1, CMTR2, UBA52, HDAC1, POLR1A, ARID4B, OXSR1, C4B, DDX47, LAS1L, GTF2I, CNOT1, TUBB6,
EVI5L, RANGAP1, RBBP7, CLASP1, NCOR1, CCP110, HSP90AB1, EIF4A1, SF1, RPRD2, PTBP1, NUP93, LMNA, DSP, HSPA1B, POLDIP3, TUBB2A, XPO4, TAF1L, RPLP0, SPTBN1, XPO1, DNM2, STK4, KPNB1,
SYMPK, DYRK1A, STAM, FHL2, FNDC11, HNRNPK, TUBA1C, VWA3A, TUBB, RUVBL2, LOC100129721, CHD8, TRRAP, HDAC2, CRBN, ATG16L1, CSNK1A1L, NCOR2, TOP1, HSPD1, PRPF40A, PFKM, DDX5, SFPQ, EIF4A3,
PRPH, HSPB1, PIAS1, KIF2C, XRCC6, PCBP1, ACTG2, RAVER1, PCBP2, FASN, SMARCA4, NOLC1, TUBA3E, NUMA1, BHLHE40, EIF4A2, EEF1A2, PATL1, LDB2, U2AF1, ART3, DDX3Y, STK3, PURB, EEF1A1,
TUBB7P, ALDH3A1, HNRNPU, DIDO1, PHF8, YTHDF3, WDR5, SHOC1, CHML, RBM28, RFC3, LDB1, CHERP, LILRB1, DDX52, RO60, MKI67, SSBP3, JUP, SSBP4, ACTL6A, RFC1, RFC4, MOB1A, CCT3,
SMARCD1, DDX17, CCAR2, POLR1B, CKAP5, SEC16A, HSPA8, TUBB4B, CHD4, POLR1G, U2SURP, SPTBN5, CLASP2, UROD, KIF5C, TRIP13, ACTR5, CLTC, CAPZB, CCT4, HLTF, DOT1L, HNRNPM, TNPO2, PLEC,
NANS, HSPA1L, NUP153, MATR3, RIF1, API5, AMER1, TBL1XR1, ATXN10, KIF22, SMC3, HAGHL
